# Amy2a3

Organism: Mus musculus
Source: miEAA, miRTarBase mature

microRNAs (4):
mmu-miR-712-5p mmu-miR-470-5p mmu-miR-3073a-5p mmu-miR-686
